Organism: Macaca mulatta
Source: Gene Ontology annotations
Aspect: biological process
Evidence codes: IEA electronic annotation; ISS sequence or structural similarity

Genes annotated directly (1):
- ADRB2 (adrenoceptor beta 2): involved in, IEA; ISS

GO term: positive regulation of cardiac muscle cell contraction
Any process that activates or increases the frequency, rate or extent of cardiac muscle cell contraction.
Identifier: GO:0106134
Parent terms: is a regulation of cardiac muscle cell contraction; is a positive regulation of actin filament-based movement
Regulates: positively regulates cardiac muscle cell contraction
